Organism: Homo sapiens
Source: DisGeNET, all sources
Class: Disease or Syndrome

Score below 0.1, mostly text-mined (39):
ERVK-6 ERVK-32 ACTB CCR5 DTYMK IL18 IL18R1 EBI3 ABO ANXA1 B2M CAST CYB5R3 ENPEP FCN2 GCHFR HLA-A IFNG IL12A IL15 MNAT1 EIF2AK2 RXRA STAT3 TRBV20OR9-2
TNF TYR WAS MKRN3 USP9X BLZF1 CDK5R1 DCAF7 SH3BP4 CD274 MARCHF1 HDGFL2 CDCA5 UPK3B

Disease: Smallpox
UMLS: C0037354
